PMC8329233-41598 2021 95122 MOESM17 ESM.xlsx-Pericytes Down-Gene
Homo sapiens, Enrichr library Rummagene signatures

Study: PMC8329233
Set type: gene sets mined from supplementary tables of open-access papers
Resource: https://rummagene.com/

Labelled down (12):
- SPARC (secreted protein acidic and cysteine rich)
- KCNJ8 (potassium inwardly rectifying channel subfamily J member 8)
- HIGD1B (HIG1 hypoxia inducible domain family member 1B)
- CD63 (CD63 molecule)
- MICOS10-NBL1 (MICOS10-NBL1 readthrough)
- COXFA4L2 (cytochrome c oxidase hypoxia associated subunit FA4L2)
- NBL1 (NBL1, DAN family BMP antagonist)
- EFHD1 (EF-hand domain family member D1)
- CPM (carboxypeptidase M)
- LGALS1 (galectin 1)
- PDGFRB (platelet derived growth factor receptor beta)
- GPER1 (G protein-coupled estrogen receptor 1)
